Organism: Homo sapiens
Source: CellMarker 2.0
Tissue: Breast
Condition: Triple-negative breast cancer

Marker genes (7):
- THY1 (Thy-1 cell surface antigen): experiment (PMID 35003899)
- COL1A1 (collagen type I alpha 1 chain): experiment (PMID 35003899)
- ACTA2 (actin alpha 2, smooth muscle): experiment (PMID 35003899)
- PDGFRA (platelet derived growth factor receptor alpha): experiment (PMID 35003899)
- PDPN (podoplanin): experiment (PMID 35003899)
- PDGFRB (platelet derived growth factor receptor beta): experiment (PMID 35003899)
- FAP (fibroblast activation protein alpha): experiment (PMID 35003899)

Cell type: Cancer-associated fibroblast, Breast, Triple-negative breast cancer
Papers: Landscape of cancer-associated fibroblasts identifies the secreted biglycan as a protumor and immunosuppressive factor in triple-negative breast cancer. Oncoimmunology 2022 (PMID 35003899)
